GO term: negative regulation of ventricular cardiac muscle cell action potential
Species: Homo sapiens
Database: Gene Ontology annotations
Description: Any process that stops, prevents or reduces the frequency, rate or extent of ventricular cardiac muscle cell action potential.
Identifier: GO:1903946
Synonyms: down regulation of ventricular cardiac muscle cell action potential; down-regulation of ventricular cardiac muscle cell action potential; downregulation of ventricular cardiac muscle cell action potential
Parent terms: is a negative regulation of action potential; is a regulation of ventricular cardiac muscle cell action potential; is a negative regulation of cardiac muscle cell contraction
Regulates: negatively regulates ventricular cardiac muscle cell action potential
Aspect: biological process
Evidence codes: ISS sequence or structural similarity

Genes annotated directly (1):
- BIN1 (bridging integrator 1): involved in, ISS (occurs in cardiac muscle cell)
